CTD Gene-Disease Associations
Organism: Homo sapiens
Source: Harmonizome
Disease-gene interactions from manually curated literature

## Telangiectasia, Hereditary Benign
Genes: TELAB1

## Severe Combined Immunodeficiency
A combined T cell and B cell immunodeficiency that is caused by a defect in several genes encoding for B and T lymphocytes resulting in individuals with non-functional immune systems. (Human Disease Ontology, DOID_627)
Genes: AK2, CD3D, CD3E, ZAP70

## Multiple Endocrine Neoplasia Type 2b
An autosomal dominant disease characterized by medullary thyroid carcinoma, pheochromocytoma, multiple mucosal neuromas and intestinal ganglioneuromas, and often a marfanoid habitus and other skeletal abnormalities. (Human Disease Ontology, DOID_10016)
Genes: RET

## MITOCHONDRIAL DNA DEPLETION SYNDROME 1 (MNGIE TYPE)
Genes: TYMP, POLG

## Cubitus Valgus with Mental Retardation and Unusual Facies
Genes: CVMRF

## FASTING INSULIN LEVEL QUANTITATIVE TRAIT LOCUS 1
Genes: FIQTL1

## Osteopetrosis autosomal dominant type 1
Genes: LRP5

## GLYCOGEN STORAGE DISEASE IXa1
Genes: PHKA2

## Deafness, Autosomal Recessive 20
Genes: DFNB20

## Parkinson disease 9
Genes: ATP13A2

## Microtia With Nasolacrimal Duct Imperforation And Eye Coloboma
Genes: MNDEC

## Microcephaly, Primary Autosomal Recessive, 4
Genes: CEP152

## Arrhythmogenic Right Ventricular Dysplasia, Familial, 12
Genes: JUP

## Lysinuric Protein Intolerance
Lysinuric protein intolerance (LPI) is a very rare inherited multisystem condition caused by distrubance in amino acid metabolism. (Orphanet Rare Disease Ontology, Orphanet_470)
Genes: SLC7A7

## Nephropathy with Pretibial Epidermolysis Bullosa and Deafness
Genes: CD151

## Deafness, Autosomal Dominant 30
Genes: DFNA30

## Ceroid lipofuscinosis, neuronal 5
Genes: CLN5

## Dent Disease
A renal tubular transport disease that is characterized by tubular proteinuria, hypercalciuria, calcium nephrolithiasis, nephrocalcinosis and chronic kidney failure and has_material_basis_in X-linked recessive inheritance of mutations in the CLCN5 gene or OCRL1 gene. (Human Disease Ontology, DOID_0050699)
Genes: CLCN5

## Alzheimer Disease 10
Genes: AD10

## Aortic Stenosis, Supravalvular
Genes: ELN

## AGAMMAGLOBULINEMIA 1, AUTOSOMAL RECESSIVE
Genes: IGHM

## Nance-Horan syndrome
Genes: NHS

## Activated Protein C Resistance
Poor anticoagulant response to activated protein C. A plasma is termed 'APC resistant' when the addition of exogenous APC fails to prolong its clotting time in an activated partial thromboplastin time assay. (Human Phenotype Ontology, HP_0012175)
Genes: PROS1, TFPI, SERPINC1, PGR

## Surfactant Metabolism Dysfunction, Pulmonary, 3
Genes: ABCA3

## Acquired angioedema
Acquired angioedema (AAE) is characterized by the occurrence of transitory and recurrent subcutaneous and/or submucosal edemas resulting in swelling and/or abdominal pain due to an acquired C1 inhibitor (C1-INH) deficiency. (Orphanet Rare Disease Ontology, Orphanet_91385)
Genes: KNG1, SERPING1

## Cerebral Cavernous Malformations 2
Genes: CCM2

## Trichorhinophalangeal Syndrome, Type III
Genes: TRPS1

## Mental retardation, X-linked, syndromic 5
Genes: AP1S2

## Glaucoma-Related Pigment Dispersion Syndrome
Genes: GPDS1

## Iridogoniodysgenesis, dominant type
Genes: PITX2

